Organism: Homo sapiens
Source: ChEA3 tissue library, hematopoietic
Content: genes co-expressed with the factor in samples of this tissue

Co-expressed genes (300):
FHOD1, FKBP1A, TNFSF13, CES1P1, BTBD7P2, PGAM1P12, RP11-268I9.4, HMGN1P4, AE000658.25, INAFM1, NLRP6, TFDP3, PPP2R5A, SLC66A2, NOBOX, RAB17, ATN1, RP3-468K18.5, INO80B, FURIN, GRINA, CYP2AC1P, PNPLA2, RNF19A, OR4C4P,
AP000936.1, CCDC9, RAB5C, FBRS, GDI1, TLR6, AC079987.2, SBNO2, PLEKHM2, ZBTB7B, EFHD2, ANAPC2, CHMP4B, ZYX, SPI1, CIC, RNF166, CHPF2, FMNL1, HDAC10, GMIP, PBX2, MARK2, FLNA, INPPL1,
TRIM3, ATXN7L3, DCAF15, SH3BP5L, ARHGEF1, ARRB2, EHBP1L1, TAMALIN, UBALD1, ARHGDIA, RIN3, GNB2, GNAI2, TSC22D4, MAP7D1, LMF2, PNPLA6, LASP1, PPP1R9B, ARL8A, SH3BP1, REXO1, ZNF703, PLPPR2, ELF4,
UBAP1, NBEAL2, RP11-314N13.10, CEBPB, RAB35, ERF, PTP4A1, SCYL1, MYH9, SDF4, RARA, VSIR, ARAP1, SUN2, NDOR1, PSMB9, R3HDM4, PPP1R12C, TCIRG1, PLXNB2, ZNF598, CTSZ, PDK4, MIDN, CLCN7,
WAS, APH1A, JUNB, GRK6, FOXO4, SCAF1, ISY1-RAB43, FZR1, MBD6, MGAT4B, PRDX3P4, HLA-B, G6PD, PLEKHO2, TMC8, PGAP6, ABHD14B, BAG6, NPEPL1, PARP12, GSK3A, NCOR2, SLC6A6, PPP1R15A, AKT1,
HSF1, YKT6, FKBP8, PKN1, SCRIB, ACTN4, GRK2, TGFB1, CLASRP, TMEM259, LAMP1, OS9, ZC3H12A, PRKACA, ATXN2L, VASP, SF3A2, IMPDH1, ARHGEF2, UBTD1, TGOLN2, ZNF865, RALY, COTL1, PCBP1,
TUSC3, KLF13, EHD1, ZFAND3, HLA-C, WDTC1, ABHD17A, CSK, ZNF316, MCL1, MGAT1, RP11-344N17.12, APOBR, DNAJC5, PREX1, DNAJB2, ACADVL, KIFC2, ATP6AP1, SF1, NEURL4, VIM, APLP2, PRR12, DGKZ,
PSAP, MSN, QSOX1, HLA-A, KCNQ1, LRP10, SKI, TBC1D9B, RP11-958N24.1, ESRRA, OGFR, CLPTM1, TNIP1, STAC3, DLST, NUCB1, LYN, FOSL2, ARFGAP1, CTSD, RNF44, ACAP3, LRCH4, ZNF777, ZC3H3,
ADAM8, CSNK1G2, SIRPA, RP4-803A2.1, DVL1, MYO1F, NFE2L1, SSH3, LENG8, PCNX3, PARP10, PKD1P1, UBE2D1, MBOAT7, ITGB2, DLG4, KDM5C, SLC75A1, RP11-1212A22.1, MYO9B, RP3-417G15.1, PPP6R1, PIEZO1, UBC, SLAMF9,
ITM2B, RP11-343C2.11, TBC1D2, ULK1, PITPNM1, SRRM2, AC093162.5, CSRNP1, CAPN1, CORO1A, KLF16, PLEC, MAPK8IP3, ARHGAP4, TRAF7, CORO1B, MID1IP1, MAF1, IER2, SEPTIN9, USF2, PLXND1, TLN1, PRRC2A, EIF4H,
KCNAB2, HNRNPUL1, ZDHHC8, GRN, PPDPF, INO80E, RAB40C, RP11-574K11.31, ABHD16B, PXN, RASAL3, DNM2, LEMD2, LMNA, LTB4R2, TMEM71, DPP7, STAT6, RP11-302F12.1, PIM3, TMEM129, AMDHD2, DDX39B, SENP3, CARD9,
ZFP36, WDR1, EMD, HNRNPL, PLCB2, NELFB, GAA, GNB1, CITED2, MTCH1, USP19, PER1, HDGF, ZNF768, BCL3, TLE5, ARF5, TELO2, DENND3, CFL1, H1-10, CYBA, FGR, CICP14, MAP3K11

Transcription factor: TFE3 (transcription factor binding to IGHM enhancer 3)
